Organism: Homo sapiens
Source: miEAA, NPInter mature

microRNAs (43):
hsa-miR-145-3p, hsa-miR-106a-3p, hsa-miR-300, hsa-miR-892c-3p, hsa-miR-215-5p, hsa-miR-500b-5p, hsa-miR-186-3p, hsa-miR-196b-3p, hsa-miR-340-5p, hsa-miR-130a-3p, hsa-miR-6835-3p, hsa-miR-140-3p, hsa-miR-199b-5p, hsa-miR-493-5p, hsa-miR-433-3p, hsa-miR-381-3p, hsa-miR-192-3p, hsa-miR-330-3p, hsa-miR-362-5p, hsa-miR-377-3p, hsa-miR-582-3p, hsa-miR-5195-3p, hsa-miR-4458, hsa-miR-299-3p, hsa-miR-200a-5p,
hsa-miR-195-3p, hsa-miR-103a-2-5p, hsa-miR-378i, hsa-miR-129-5p, hsa-miR-532-3p, hsa-miR-422a, hsa-miR-28-3p, hsa-miR-4676-3p, hsa-miR-452-3p, hsa-miR-3129-5p, hsa-miR-144-3p, hsa-miR-3118, hsa-miR-141-3p, hsa-miR-199a-5p, hsa-miR-3529-5p, hsa-miR-217-5p, hsa-miR-378c, hsa-miR-133b

microRNA set: RP11-156E6.1
